# peptidyl-arginine deglycation (GO:0036527)

Organism: Homo sapiens
Source: miEAA, GO Annotations indirect mature

microRNAs (12):
hsa-miR-135b-3p, hsa-miR-203a-3p, hsa-miR-222-3p, hsa-miR-26b-5p, hsa-miR-3674, hsa-miR-3929, hsa-miR-4438, hsa-miR-4478, hsa-miR-5680, hsa-miR-6806-5p, hsa-miR-92a-3p, hsa-miR-92b-3p
